Transcription factor: ZBTB21 (zinc finger and BTB domain containing 21)
Species: Homo sapiens
Database: ChEA3 tissue library, endocrine glands
Content: genes co-expressed with the factor in samples of this tissue

Co-expressed genes (300):
HECA, GNA13, NFIL3, RCOR1, CDKN2AIP, KLHL15, SCYL2, MFAP3, YES1, ELL, NUFIP2, PANK3, AGFG1, SMCR8, SEC24A, PPP1R15B, ATXN1L, ZNF473, LEMD3, CHD1, ILRUN, TOR1B, LAMP2, ZBTB34, USP36,
CCNT1, CELF1, ADCY10, ZBTB11, TXLNG, MED1, NUP153, LCORL, ETF1, SLK, SLC19A2, ZNF800, RAB8B, POLR3D, ZNF35, MEX3C, HIF1A, PWWP2A, CLTC, RPRD1B, FEM1C, ZFYVE1, RBM27, MXD1, SIRT1,
ZNF670, PUM1, FASTKD5, MYSM1, RLF, KPNA4, SRFBP1, ZSCAN20, PPTC7, TMEM38B, ZNF654, PLAGL2, GBE1, KLHL11, FBXO33, RBM12, TUT7, MARK2P8, ZNF878, MEX3B, CHUK, HBS1L, ARHGAP5, RBM15, FERMT2,
PTAR1, KCTD7, CBL, PSEN1, MEF2A, HCFC2, SYNJ1, MTND5P26, MAGEA2, CDK5R1, TAF4B, PPP1R15A, TXNDC16, EIF5, RRAGD, ADNP2, SOCS4, YWHAG, UBQLN1, ANKRD17, SKIL, RRN3, ARL5B, UBXN7, ZSWIM6,
SPTY2D1, SPAG9, LSMEM1, DIPK2A, OXSR1, CTD-2540L5.9, MAGEA3, TBC1D22B, RPS6KC1, IFRD1, MAFG, LMTK2, MMGT1, GAPVD1, MAPRE1, ZSWIM4, ENTPD7, LARP1B, SDCBP, USP12, SIX4, AFG2B, NUP58, ZNF324, AFTPH,
SP4, MTND4P32, OSBPL8, SMURF1, TUFT1, FRYL, CHIC1, SGPP1, ZNF433, FOXD1, PAQR3, PI4K2A, CCDC93, RPS6KA3, B3GNT5, ZNF787, ZNF805, MTPN, HMGB1P14, LRTM3, CDK2, ZNF263, TOP3A, GNG12, DDX20,
KLF10, RNF114, ALKBH1, FOXJ3, ADAM20, RLIM, SLC9A6, CBX5P1, TRIM62, WDR49, UBE4A, ACSL4, AC004980.7, OTUD3, USPL1, CHD8, TNPO1, SCML1, SLC7A5P2, RP11-18B3.2, OSER1, MTCYBP32, AC002075.3, LIN54, SLC39A14,
SLC35A2, DYRK3, SOS2, HIVEP2, NCR3LG1, KLHL26, MOB1A, ADAM17, ZNF823, NEU1, FTH1P15, CDC23, ATG14, EAF1, TIPARP, GEM, ADAM21, COX6A1P2, AOC2, SERINC1, TNFSF9, UHRF2, RELT, TMBIM6, NXT2,
RALGAPA1P1, SLC49A4, SEC61A2, CD164, DMRTA1, ZNF317, MAPK6, ARHGAP32, PTGS2, MORC3, FHIP1A, TRMT61A, TRPC4, LIG4, MAGEA2B, WDR47, COX10, ZBTB6, ZNF887P, TRPM7, RASAL2, ARHGAP12, SPRTN, GPR3, C4orf46,
VAC14, DIP2B, RP11-393I2.2, OVGP1, USP32, NOP9, GPATCH3, SON, ASPHD1, PALS1, EXOC8, TSC22D2, SAMD8, ATP13A3, NAA30, VCPKMT, ZBTB10, PPP2R2A, KLHDC10, SART3, TRIM25, RP11-1070B7.3, AMD1, SENP1, ZNF441,
FUBP1, MBD1, ERF, CAMSAP2, HDX, TRIM37, PLEKHA8, HNRNPK, TMED7-TICAM2, HACD2, UBR4, PPM1AP1, CTBP2P8, ABHD5, ARL13B, SLC25A25, HBP1, MID1, REST, GPC5, THAP12P3, KYAT1, CTD-2561J22.2, ATP6V1A, BTBD1,
TAF9, DPY19L2P3, RP11-156P1.2, NOTCH2, INTS2, GPR75, RBM24, PAICSP1, CRK, MAGEC2, PVR, TPST1, ZBED6, ZNF281, C9orf153, LTN1, MTF1, RP11-529H22.1, RHOQP1, TFAP2E, THAP1, DHX8, DOHH, GCNT7, GMEB2
